endoplasmic reticulum polarization
Homo sapiens, Gene Ontology annotations

The endoplasmic reticulum organization process that results in the structure of the endoplasmic reticulum being oriented in the cell. Endoplasmic reticulum polarization serves as a mechanism to compartmentalize cellular activities and to establish cell polarity.

Identifier: GO:0061163
Synonyms: ER polarization
Parent terms: is a endoplasmic reticulum organization
Aspect: biological process
Evidence codes: IEA electronic annotation; ISS sequence or structural similarity

Genes annotated directly (1):
- SHTN1 (shootin 1): involved in, ISS; IEA
